Organism: Danio rerio
Source: Gene Ontology annotations
Aspect: biological process
Evidence codes: IEA electronic annotation

Genes annotated directly: involved in, IEA (6):
- calhm1b (calcium homeostasis modulator 1b)
- calhm2.2 (calcium homeostasis modulator family member 2, tandem duplicate 2)
- calhm3 (calcium homeostasis modulator 3)
- calhm5.1 (calcium homeostasis modulator family member 5, tandem duplicate 1)
- si:dkeyp-122a9.2 (si:dkeyp-122a9.2)
- slc17a9a (solute carrier family 17 member 9a)

GO term: ATP export
The directed movement of ATP out of a cell or organelle.
Identifier: GO:1904669
Parent terms: is a ATP transport
